Organism: Macaca mulatta
Source: Gene Ontology annotations
Aspect: molecular function
Evidence codes: IEA electronic annotation

Genes annotated directly (1):
- AADAT (aminoadipate aminotransferase): enables, IEA

GO term: L-2-aminoadipate:2-oxoglutarate transaminase activity
Catalysis of the reaction: L-2-aminoadipate + 2-oxoglutarate = 2-oxoadipate + L-glutamate.
Identifier: GO:0047536
Synonyms: 2-aminoadipate aminotransferase activity; 2-aminoadipate transaminase activity
Parent terms: is a transaminase activity
